Organism: Homo sapiens
Source: DSigDB
Evidence: kinase inhibitor profiling, Roche panel

Targets (1):
- CDC7 (cell division cycle 7): Ki 3.98107 nM

Compound: Kinome_1688
